# peroxisome biogenesis disorder 7B

Organism: Xenopus tropicalis
Source: Alliance of Genome Resources disease annotations
Evidence codes: IEA electronic annotation

A peroxisomal biogenesis disorder that is characterized by the overlapping phenotypes of neonatal adrenoleukodystrophy and infantile Refsum disease and that has material basis in homozygous or compound heterozygous mutation in the PEX26 gene on chromosome 22q11.21.

Associated genes (1):
- pex26 (peroxisomal biogenesis factor 26): implicated via orthology, IEA based on PEX26 (Hsa)

Identifier: DOID:0081436
Synonyms: PBD7B
Parent terms: is a autosomal recessive disease; is a peroxisomal biogenesis disorder
